# dendritic knob

Organism: Canis lupus familiaris
Source: Gene Ontology annotations
Aspect: cellular component
Evidence codes: IEA electronic annotation

The terminal swelling of an apical dendrite of a ciliated olfactory receptor neuron. Each knob gives rise to 5 to 20 long delicate nonmotile cilia, which extend into the mucus covering the sensory epithelium.

Genes annotated directly (1):
- TRPC2 (transient receptor potential cation channel subfamily C member 2): located in, IEA

Identifier: GO:0098788
Synonyms: apical dendritic knob
Parent terms: is a dendrite terminus
